Organism: Homo sapiens
Source: Gene Ontology annotations
Aspect: biological process
Evidence codes: ISS sequence or structural similarity

Genes annotated directly (1):
- ANK3 (ankyrin 3): involved in, ISS

Further genes annotated to more specific terms (2):
- TBX5 (T-box transcription factor 5)
- TRDN (triadin)

GO term: positive regulation of cell communication by electrical coupling
Any process that increases the frequency, rate or extent of cell communication via electrical coupling. Cell communication via electrical coupling is the process that mediates signaling interactions between one cell and another cell by transfer of current between their adjacent cytoplasms via intercellular protein channels.
Identifier: GO:0010650
Parent terms: is a positive regulation of cell communication; is a regulation of cell communication by electrical coupling
Regulates: positively regulates cell communication by electrical coupling
Child terms with annotated genes: positive regulation of cell communication by electrical coupling involved in cardiac conduction (2)
